Organism: Bos taurus
Source: Gene Ontology annotations
Aspect: molecular function
Evidence codes: IEA electronic annotation

Genes annotated directly (1):
- PIGM (phosphatidylinositol glycan anchor biosynthesis class M): enables, IEA

GO term: alpha-1,4-mannosyltransferase activity
Catalysis of the transfer of a mannose residue to an oligosaccharide, forming an alpha-(1->4) linkage.
Identifier: GO:0051751
Parent terms: is a mannosyltransferase activity
Child terms with annotated genes: dol-P-Man:GlcN-acyl-PI alpha-1,4-mannosyltransferase activity (1)
